# ZNF576 (zinc finger protein 576)

Organism: Homo sapiens
Source: ChEA3 tissue library, ovary
Content: genes co-expressed with the factor in samples of this tissue

Co-expressed genes (300):
PHKG1 SS18L2 RABEPK MRPS18A SYT17 SULT1A1 NFKBID HCST RNASEK-C17orf49 MLYCD INPP5K SLA2 AKR1A1 BLOC1S3 TEN1-CDK3 SULT1A3 POLR2F DBNDD2 RUBCN TRIM45 ANAPC15 KRT8P15 RSPH9 PCDH12 CD37
RP11-781E19.1 POLM CHMP4A ZNF622 AP3S2 PER2 SNX22 CHCHD5 EOLA2 GPR132 TXN2 ADAM5 C19orf48P RP11-514P8.6 MRPL14 RBBP4P1 ANAPC11 BTK CTB-102L5.4 ARHGAP25 CTC-479C5.12 RP11-468E2.4 S1PR2 RBM23 AP000687.1
CCDC12 LYPLA2P1 COX6B2 BUD31 SGF29 MAD2L1BP C12orf43 ZMYND12 TMEM106A CTC-260F20.3 MRPL57 RP13-93L13.2 THTPA FAM76A SIGLEC16 ARL10 ATG101 RASSF1 NCF4 ACTL6B PCDH11Y TMEM179B CBY1 RAD9A RP11-565P22.6
RPL18AP16 RABGGTA RP11-846F4.6 MOCS3 PSMG3 PPIL3 RP11-11M20.2 IL12RB1 SPATA46 MRPL36 TAGLN2P1 UBXN11 SPIB SLC71A3P HPGDS MTLN RP11-603J24.7 KIF9 IAH1 THEM5 CTLA4 P2RY11 PHACTR1 FBXL18 RP11-114H24.4
UBOX5 MGP CYB561D2 ABCD4 BRD7P4 PLA2G15 RP11-488L18.1 LSM3 IFFO1 LA16C-431H6.6 RDH13 MRPL55 VAMP5 SRRM1P3 SLC25A45 GALM RP11-57B24.1 RP11-367E12.4 PAX1 CLUHP3 CABP7 NOL4L EMILIN1 PRR34 CORO7
VPS28 STK11 RAP2B EMILIN3 LAT2 SQOR RP11-325E14.2 TMEM222 THOC6 ZNF385C AC097721.1 SNCAIP NDUFB2 PIK3IP1 PSMB10 ATAD3C ZNF579 KRT16 LY6G5B CD40LG RPL23AP52 CPPED1 EBP CTD-2574D22.6 RPS3P7
FOLR2 MSRB1 RP11-552F3.12 C16orf54 RPS2P32 PAICSP4 RP11-231C14.4 RAB36 P4HTM CCDC107 NTMT1 MAST3 KDF1 L3MBTL1 GTF2IP1 RNASE7 ATP5MC2P4 BLNK NAA38 PAM16 KRT18P61 RP11-489M13.1 TRPM2 GALT NICN1
RPL29P33 HSPD1P6 TOM1 MAP4K1 ABCB10P3 RP11-375N9.2 RPS12P28 ZNF428 IFITM2 SDHCP2 PMM1 C16orf90 PRND PYCARD PTMAP8 RP13-130D24.1 TAMM41 RP11-419C19.3 BRMS1 TNFRSF13C AC110299.5 UBE2SP1 RP11-477L16.2 EIF1AD RPL7P42
ROMO1 CTD-2179L22.1 CYP21A2 AARS2 ZBTB7A SERPING1 GPR37L1 ATF4P1 ATF4P2 P2RX7 CTD-2647E9.1 P2RX5-TAX1BP3 HIVEP3 LL0XNC01-116E7.1 TMEM150A BIN3 TMC8 ZSWIM1 SPPL2B TULP1 RABEP2 RP11-81B10.2 RP5-916O11.3 CYB5A RGR
DHRS1 PRMT2 CD82 SETBP1 HSFY1 TNFAIP8 SCUBE2 CTC-260E6.12 MS4A4A SDHAP2 NKD1 IGHV5-78 KRT8P33 HMGB4 AP2A1 PLAUR EXOSC7 BUD23 STX4 ANP32BP3 SLC35A4 CD3G ISG20 SLC4A1 ANXA2P2
PAOX AMT IL10RA MRPL46 DDX50P1 PHOX2B QPCTL CTSW GP1BB HLA-H RBM10 PIGL RRN3P3 JMJD4 TEPSIN VGLL3 AC016708.2 CTD-2014B16.1 IL32 SIGLEC10 CD4 RP11-1275J23.3 RP11-235P11.1 CHID1 RPL6P25
PPP1R12C XXBAC-BPG116M5.17 TUBB6 CEACAMP1 RNF34 IL3RA STAG3L3 RPL3P3 CTC-329H14.1 RP11-428O23.1 RP11-805F19.4 GAPDHP61 SP7 PPP2R3B UBE2L5 RP11-745O10.4 RP11-9E13.4 CFAP107 SLC37A2 RP11-178C3.6 KXD1 SCAMP5 RPS3AP33 TSLIG3C TLCD2
